Organism: Homo sapiens
Source: ChEA3 tissue library, all tissues
Content: genes co-expressed with the factor in samples of this tissue

Co-expressed genes (300):
DAZ1, TFF2, AGR2, CLDN18, AKR7A3, RBCK1, KCNK5, NPR2, VDAC1, ADISSP, BIK, CLDN23, ANXA10, LYPD6B, DAZ4, LRRC75A, FAM151A, MKNK2, KHDC1L, POLR1A, FOXR1, DPRX, FOXA3, IFRD2, HDGFL1,
ARGFX, GKN2, RNF8, TUFM, RASL11A, PGC, RP11-88I21.1, PRAMEF18, MUC1, TMEM187, PRDX1, A4GALT, CTSE, VSIG2, ZNF280A, PRAMEF20, INAVA, ABHD17C, FRAT2, RFLNA, PDCL3, SUCLG2, AP1M2, PRAMEF19, TMEM238L,
STOML2, TTC39C, WDR5, ST14, CAPN9, CEBPG, DUXA, CH507-9B2.2, RP11-265D19.6, SLC9A2, TFF1, GIP, GATA6, SPINT1, FAM177B, F11R, SACK1H, RNPEP, GPX2, SOX15, PRR15L, ABHD2, TMEM92, TAS1R1, ACADVL,
CAPN8, TRIM60, CHCHD2, RAB25, KLRG2, BAIAP2L1, CGN, LSR, TRIM61, EBP, GMDS, KRTCAP3, PROM2, SLC44A4, ESRP2, REP15, CLDN7, NDUFC2, NHSL3, ITPKA, ESRP1, NMUR2, PLPP2, DNAJC15, PLA2G10,
RHPN2, KLF5, RBM45, ALPG, CYB561, FA2H, NR2F6, MT1A, PSMA6, RAE1, B3GNT3, FAM3B, ELF3, SCNN1A, ARHGEF16, GTF2H1, SLC35C1, FOXI3, TJP3, C1orf116, ZNF723, GALNT3, RP11-807H22.5, MRPS15, JPT2,
DAG1, TRNP1, VGLL4, AKR1C3, CDH1, PSORS1C2, GRHL2, MYO5B, STARD10, PRSS8, TFCP2L1, NAP1L4, RILPL1, EPN3, LCMT1, PRAMEF17, PKP3, SPINT2, SDR16C5, MAL2, TEAD4, RAB20, CKMT1A, AQP5, MYBL2,
FXYD3, AGR3, S100P, ZDHHC3, CRB3, TMEM54, ATP8B1, PET117, USP43, GNA11, CCNE1, ADH1C, HNRNPAB, CBLC, PRAMEF22, HIPK4, CLDN4, CDC42BPG, SOAT2, BSPRY, FUT3, RPP25, LMAN2, KIAA2013, GPR87,
CDS1, SDC1, AC012512.1, KHDC1P1, TAFA3, KCNE2, YY1, GALNT12, BCAT2, CMTM4, MRPL12, FXYD4, PGAM5, C9orf152, ELMO3, MST1R, ICMT, TOR1B, SLC52A3, DNMT3L, EPCAM, TSPAN15, RNPS1, BAK1, SHROOM3,
CCNB1, LARGE2, TPRX1, ARPC1A, LAD1, AHCY, TUBB4B, E2F1, SLC35B4, C6orf132, EFNA4, HPDL, RP11-673C5.1, MANSC1, LPCAT3, KDF1, MT-ND1, PPIC, SLC6A8, AKR1E2, AIDA, NRBF2, FAM3D, MYL12AP1, CYP2S1,
BRDT, RP11-113K21.3, BICDL2, ZNF534, YTHDF1, MRPL14, PCBP1, PEDS1, TSPAN1, JUP, MARK2, SLC44A3, RPLP0, DEFB122, TRIM16, S100A14, PLAAT5, PCDH1, ZSCAN5B, TTLL12, RER1, NSD2, CANT1, PRR15, MCRS1,
ITPR3, CAMSAP3, NANS, PPP1R7, FTSJ3, TMPRSS2, FMR1NB, SYNGR2, TEX19, RRM2, WWC1, DPPA2, GNPNAT1, SPR, IL20RA, ARHGEF5, FUT2, TMC4, TMCO4, TRIM47, DPPA3P2, EIF2S2, CTDSPL, IRF6, VWA1,
LRRC8A, B4GALNT3, RBM47, FOXA1, ST6GALNAC1, MRPL24, ZNF581, PTPRF, SLC9A1, PRAMEF27, TRIM75, TENT5B, RBBP8NL, APOA1, C6orf136, PRSS22, SAPCD2, MRPL34, C1QBP, TTLL4, CNNM4, ERBB3, CYSTM1, S100A16, ATRAID

Transcription factor: OVOL2 (ovo like zinc finger 2)
